Organism: Danio rerio
Source: FishEnrichr library GO Cellular Component 2018
Set type: genes annotated to a Gene Ontology cellular component

Genes (14):
- dscc1 (DNA replication and sister chromatid cohesion 1)
- cdca8 (cell division cycle associated 8)
- mbd6 (methyl-CpG binding domain protein 6)
- terf2ip (telomeric repeat binding factor 2, interacting protein)
- rnf8 (ring finger protein 8, E3 ubiquitin protein ligase)
- wrn (WRN RecQ like helicase)
- recql4 (RecQ helicase-like 4)
- dclre1b (DNA cross-link repair 1B)
- cdca9 (cell division cycle associated 9)
- blm (BLM RecQ like helicase)
- thoc7 (THO complex 7)
- oip5 (opa interacting protein 5)
- mis18a (MIS18 kinetochore protein A)
- cenpw (centromere protein W)

Gene set: chromosomal region (GO:0098687)
